ko otx2 p34
Homo sapiens, Enrichr library Enrichr Users Contributed Lists 2020

Set type: gene lists contributed by users
Resource: https://maayanlab.cloud/Enrichr

Genes (342):
ABCC4, ABCC6, ABI3BP, ACADS, ACKR3, ACKR4, ACTA2, ADAMTS2, ADAMTS9, AEBP1, AGER, AGPAT2, AHCY, AHNAK, AJUBA, ALDH1A3, ANGPTL2, ANKRD44, ANO1, ANTXR1, APOE, AQP5, ARHGEF5, ATP10D, ATP1A2,
BACE2, BAMBI, BDH2, BEST2, BFSP2, BGN, BLNK, BMP2, BMP4, BOC, C1QTNF6, C2, C4A, C4B, C4B_2, CALD1, CAVIN1, CAVIN2, CCND2, CD63, CD74, CD82, CDK2, CES5A, CGNL1,
CH25H, CHMP4C, CLDN1, CLDN19, CLDN2, CLDN7, CLEC14A, CLEC18A, CLEC18B, CLEC18C, CLEC3B, CMTM3, CNN2, COBLL1, COL18A1, COL1A2, COL9A1, COL9A2, COL9A3, COLEC12, CPZ, CRHBP, CROCC2, CRTAP, CRYBG1,
CTSC, CTSH, CTSK, CYBA, DCN, DCT, DDR2, DIO3, DIO3OS, DLL1, DOK1, DPP4, DSE, DSG2, ECHDC2, ECM1, EDN3, EFEMP1, EFEMP2, EHD2, EMILIN2, EMP3, EPHB4, EPHX1, EPS8L2,
EYA1, F11R, F5, FAM107A, FAM20A, FBLN1, FBLN2, FBLN5, FBLN7, FBN1, FBN2, FCGRT, FGFR1, FKBP10, FKBP9, FLNA, FMO1, FMOD, FOLR1, FRRS1, FZD8, GALNT12, GAS1, GFPT2, GGT5,
GJA1, GJE1, GLDC, GLI2, GLI3, GPC4, GPNMB, GPR137B, GPRC5C, GPX3, GSN, GSTA1, GSTA2, GSTA3, GSTA5, GYPC, HES1, HHIP, HPSE, HTRA1, ID3, IDH2, IFI30, IFITM2, IFITM3,
IGF2BP1, IGFBP4, IGFBP5, IL17RC, IQGAP2, ISM2, ITPR3, ITPRIPL2, IYD, JOSD2, KDELR3, KLHDC7A, LAMA5, LAMB2, LGALS1, LOX, LOXL1, LOXL3, LRIG3, LRRK1, LTBP1, LTBP2, MAOB, MATN2, MATN3,
MBOAT1, MDFIC, MDK, MECOM, MEGF6, MFAP2, MFAP4, MFRP, MGST1, MICOS10-NBL1, MLANA, MLPH, MRC1, MRC2, MRGPRF, MXRA8, MYH11, MYL9, NBL1, NECTIN3, NEDD9, NEK8, NFATC4, NID2, NKD2,
NOTUM, NPSR1, NTF3, NXN, OCIAD2, OGN, OLFML2A, OPTC, OSGIN1, OTX1, P2RX6, P3H1, P4HA2, PAPSS2, PCOLCE, PDE3B, PDGFRL, PDLIM4, PEAR1, PENK, PERP, PGF, PIEZO1, PKDCC, PLA2G4A,
PLD5, PLEKHF1, PLEKHG2, PLEKHG3, PLIN4, PMEL, PMP22, PON2, PON3, PPFIBP2, PRELP, PTGDS, PTGR1, PTPN14, RAB32, RAB38, RAPGEF3, RAPSN, RARRES2, RASSF9, RBM47, RCN3, RDM1, RENBP, RHBDF1,
RHOJ, SCUBE1, SELENOP, SEMA3B, SERPINE1, SERPING1, SERPINH1, SHC1, SHMT1, SIX5, SLC11A1, SLC13A4, SLC16A12, SLC22A8, SLC24A5, SLC25A34, SLC26A4, SLC2A1, SLC35F3, SLC35G1, SLC38A8, SLC39A12, SLC45A2, SLC4A11, SLC4A4,
SLC4A5, SLC6A12, SLC6A13, SMCO4, SMTN, SNED1, SOD3, SQOR, STAB1, STAC, STARD8, STK26, STX11, SUCLG2, SULT1A1, SULT1A2, SULT1A3, SULT1A4, SYNGR2, TAGLN, TBX22, TCIM, TEAD2, TFEB, TGFBR3,
TGM1, THBD, THBS2, TIMP1, TIMP3, TLCD1, TMC6, TMEM132B, TMEM140, TMEM150A, TMEM176A, TMEM176B, TMEM63A, TMPRSS11E, TNFRSF19, TNFRSF21, TNS1, TRIM63, TRIP6, TSPAN10, TSPO, TST, TTC16, TYR, TYRP1,
UAP1L1, UCP2, VANGL1, VCAN, VEPH1, VILL, VSTM4, WDR86, WFDC1, WIF1, WLS, WNT16, WTIP, ZIC1, ZIC2, ZIC4, ZIC5
